regulation of sarcomere organization
Rattus norvegicus, Gene Ontology annotations

Any process that modulates the rate, frequency or extent of myofibril assembly by organization of muscle actomyosin into sarcomeres. The sarcomere is the repeating unit of a myofibril in a muscle cell, composed of an array of overlapping thick and thin filaments between two adjacent Z discs.

Identifier: GO:0060297
Synonyms: regulation of sarcomere organisation
Parent terms: is a regulation of actomyosin structure organization; is a regulation of supramolecular fiber organization
Regulates: regulates sarcomere organization
Child terms with annotated genes: positive regulation of sarcomere organization (6); negative regulation of sarcomere organization (3)
Aspect: biological process
Evidence codes: ISO sequence orthology; ISS sequence or structural similarity

Genes annotated directly (4):
- Akap13 (A-kinase anchoring protein 13): involved in, ISS; ISO
- Ankrd23 (ankyrin repeat domain 23): acts upstream of or within, ISO
- Hdac2 (histone deacetylase 2): acts upstream of or within, ISO
- Mef2c (myocyte enhancer factor 2C): acts upstream of or within, ISO

Further genes annotated to more specific terms (9):
Bmp10, Cav3, Edn1, Ep300, Mfn2, Mir20a, Mylk3, Prkd1, Prox1
